signal transduction in response to DNA damage (GO:0042770)
Caenorhabditis elegans, WormEnrichr library GO Biological Process AutoRIF Predicted zscore

Set type: genes predicted for the term from their co-expression with genes already linked to it

Genes (200):
aap-1, air-1, aka-1, apx-1, asps-1, atx-3, B0238.9, bath-29, bath-30, brap-2, btb-19, C04B4.2, C05C10.5, C06A5.3, C06A5.8, C16C10.1, C16C8.12, C17G10.13, C27D8.4, C32D5.10, C48B4.9, C49C3.6, C50B6.3, C50E3.5, C50F2.2,
ccz-1, cdc-25.1, cec-10, ced-2, ced-5, chin-1, chk-1, chl-1, cpb-3, cpna-3, cyb-2.1, cyb-2.2, daf-18, deps-1, dgtr-1, dnj-26, dvc-1, egg-3, ekl-4, ent-5, exo-1, F07H5.10, F12A10.8, F31B9.3, F32D1.7,
F33E11.2, F33G12.3, F35C11.5, F48A11.4, F52C6.3, F54D10.5, F55H2.7, F56C9.3, F57A10.4, F58B3.6, fbxa-206, fem-3, fsn-1, gcc-2, gei-14, gex-5, gld-3, gln-6, glp-1, gls-1, gon-14, gras-1, gyg-2, H04D03.2, haps-1,
hmg-20, hop-1, hrpk-2, hxk-1, idi-1, ing-3, inx-22, K09E3.7, let-99, lin-54, lotr-1, M01F1.8, marc-3, mbk-2, mdt-28, meg-1, meg-2, memi-1, memi-2, memi-3, mes-4, mex-5, mex-6, mff-2, mina-1,
mip-1, mip-2, mre-11, nefr-1, nfx-1, nish-1, nmat-2, nos-1, nprl-3, nse-1, nth-1, num-1, nyn-2, oma-2, ooc-3, oops-1, orc-4, pal-1, pgm-3, pho-5, picc-1, pie-1, pig-1, pigc-1, polq-1,
pos-1, pph-4.2, pqn-51, prom-1, psf-3, puf-5, puf-6, pup-2, R02F2.4, R04D3.3, R05H10.3, R119.1, rcor-1, rde-3, rev-3, rga-3, rmh-1, rnp-8, rtel-1, set-14, sgo-1, skr-17, smc-6, snpc-1.2, spn-4,
sqv-5, srdf-3, suds-3, sup-17, supr-1, swah-1, syp-5, T02E1.2, T11G6.5, T12G3.6, T13F2.6, T22D1.5, tag-266, tbc-20, tbp-1, tbx-36, tdc-1, tdpt-1, tsen-54, ucp-4, ulp-5, usp-46, W02D9.4, W03C9.2, W05F2.3,
W06B4.1, wago-1, wdr-20, wdr-4, wdr-5.3, wee-1.3, xnd-1, xpc-1, Y43E12A.3, Y50D4C.6, Y52E8A.2, Y54G2A.12, Y57G11C.33, Y73B6BL.23, Y75D11A.3, ZC53.1, zhp-4, zif-1, zipt-11, zipt-7.1, ZK616.5, ZK809.5, ztf-1, ztf-8, zyg-11
